Gene list: ectopic calcification
Species: Homo sapiens
Database: Harmonizome dataset HPO Gene-Disease Associations
Description: Deposition of calcium salts in a tissue or location in which calcification does not normally occur. (Human Phenotype Ontology, HP_0010766)
Link: http://compbio.charite.de/hpoweb/showterm?id=HP:0010766
Set type: phenotype
Association: gene-phenotype associations by mapping disease genes to disease phenotypes
Measurement: association by data aggregation

Genes (156):
MT-TS2 HGD WRAP53 SC5D MT-CO3 CCR6 GGCX SLC12A1 KCNJ1 MT-TF ZBTB20 MT-TH PEX12 RNASEH2C ABCC6 SLC20A2 APP PSAT1 CAV1 COL11A1 NHP2 AGPS GJA1 GNAS KIAA0319L
NT5E TERT PEX10 ABCD3 COL2A1 DKC1 PTPN11 OCLN ANKH ARSL ZMPSTE24 TSC1 SMARCB1 PORCN PAH TIMM8A PEX26 PRKAR1A RTEL1 DHCR7 MT-TQ PEX2 HRAS KRAS PDGFRB
AP1S2 PEX19 SLC16A2 ERCC6 GBA1 MT-TL1 SLC34A2 MYO5A GNAQ RNASET2 SPINK1 MT-ND4 TREM2 PHGDH TYROBP ATP7A PEX7 AMER1 WRN PEX14 CPT2 SLC26A2 ERCC5 SUCLA2 EBP
HLA-DRB1 EXT2 FAM20C MT-ND1 GCM2 NEU1 CCN2 PEX3 NOTCH3 SMAD6 PSMB8 SLC46A1 ENPP1 MT-TS1 GUSB GNPAT RNASEH2B GNA11 MT-ND6 LBR SAMHD1 CYP2U1 TSC2 PEX5 NSDHL
ERCC3 PEX16 NOP10 CA2 IRF5 PTCH1 PEX13 ERCC2 FGF23 EXT1 PEX1 RNASEH2A PDGFB PEX11B USB1 KRIT1 ECM1 DDR2 PTCH2 GALNT3 ERCC1 IFIH1 CASR SLC29A3 PTH
SUFU FBN1 TREX1 THRB LIPA TERC AIRE PRSS1 QDPR CYP27A1 CTSC MT-TW ATP7B ERCC8 ALPL AP2S1 MGP CTC1 KL MT-CO1 MT-ND5 HSD17B4 ADAR MT-CO2 FAM111A
PTH1R TINF2 PEX6 RB1 ACVR1 SLC12A3
